Organism: Xenopus laevis
Source: Alliance of Genome Resources disease annotations
Evidence codes: IEA electronic annotation

Associated genes (2):
- atg4d.L (autophagy related 4D, cysteine peptidase L homeolog): implicated via orthology, IEA based on ATG4D (Hsa)
- atg4d.S (autophagy related 4D, cysteine peptidase S homeolog): implicated via orthology, IEA based on ATG4D (Hsa)

Disease: spermatogenic failure 101
A spermatogenic failure characterized by male infertility due to nonobstructive azoospermia that has material basis in homozygous or compound heterozygous mutation in the ATG4D gene on chromosome 19p13.
Identifier: DOID:0070730
Synonyms: SPGF101
Parent terms: is a autosomal recessive disease; is a spermatogenic failure
